Organism: Mus musculus
Source: Gene Ontology annotations
Aspect: biological process
Evidence codes: IEA electronic annotation; IMP mutant phenotype; ISO sequence orthology; ISS sequence or structural similarity

Genes annotated directly (6):
- Timm23 (translocase of inner mitochondrial membrane 23): involved in, ISS
- Optn (optineurin): involved in, IEA; ISO
- Mfn2 (mitofusin 2): involved in, IMP (occurs in cardiac muscle cell; occurs in heart) PMID:23620051
- Hdac6 (histone deacetylase 6): involved in, IEA; ISO
- Smurf1 (SMAD specific E3 ubiquitin protein ligase 1): involved in, IMP PMID:22020285
- Prkn (parkin RBR E3 ubiquitin protein ligase): involved in, IEA; ISO

GO term: type 2 mitophagy
The selective autophagy process in which a mitochondrion is degraded by macroautophagy in a process initiated by mitochondrial depolarization (mtDepo) followed by Parkin binding, and ubiquitination of outer membrane proteins, to remove potentially harm-inducing dysfunctional/damaged mitochondria.
Identifier: GO:0061734
Synonyms: Park2-mediated mitophagy in response to mitochondrial depolarization; parkin-mediated mitophagy in response to mitochondrial depolarization; PRKN-mediated mitophagy in response to mitochondrial depolarization
Parent terms: is a mitophagy
